Berylmys bowersi: curated Gene Ontology annotations
Source: UniProt-GOA
Evidence codes: ISS sequence or structural similarity

cytochrome-c oxidase activity (molecular function, GO:0004129)
- MT-CO2 (Cytochrome c oxidase subunit 2): enables, ISS; contributes to, ISS

mitochondrial inner membrane (cellular component, GO:0005743)
- MT-CO2: located in, ISS

respiratory chain complex IV (cellular component, GO:0045277)
- MT-CO2: part of, ISS
